Organism: Mus musculus
Source: miEAA, miRWalk GO mature

microRNAs (7):
mmu-miR-17-5p, mmu-miR-301b-3p, mmu-miR-181a-5p, mmu-miR-124-3p, mmu-miR-324-3p, mmu-miR-19b-3p, mmu-miR-15a-5p

microRNA set: GO0048845 venous blood vessel morphogenesis
